# centriole

Organism: Rattus norvegicus
Source: Gene Ontology annotations
Aspect: cellular component
Evidence codes: IBA biological aspect of ancestor; IDA direct assay; IEA electronic annotation; ISO sequence orthology; ISS sequence or structural similarity

A cellular organelle, found close to the nucleus in many eukaryotic cells, consisting of a small cylinder with microtubular walls, 300-500 nm long and 150-250 nm in diameter. It contains nine short, parallel, peripheral microtubular fibrils, each fibril consisting of one complete microtubule fused to two incomplete microtubules. Cells usually have two centrioles, lying at right angles to each other. At division, each pair of centrioles generates another pair and the twin pairs form the pole of the mitotic spindle.

Genes annotated directly (12):
- Cep250 (centrosomal protein 250): colocalizes with, IEA | is active in, IBA | located in, IEA; ISO
- Ccdc68 (coiled-coil domain containing 68): is active in, IBA | located in, ISO
- Ift52 (intraflagellar transport 52): is active in, IBA | located in, ISO
- Alms1 (ALMS1, centrosome and basal body associated protein): located in, IDA PMID:21071598; ISO
- Cep78 (centrosomal protein 78): is active in, IEA; ISO | located in, IEA
- Cetn2 (centrin 2): is active in, IBA | located in, ISO
- Saxol1 (stabilizer of axonemal microtubules like 1): is active in, IBA | located in, ISS; IEA
- Cep350 (centrosomal protein 350): is active in, ISO | located in, IEA; ISO
- Cetn4 (centrin 4): is active in, IBA | located in, IEA
- Actr1a (actin related protein 1A): located in, IDA PMID:10671377
- Birc5 (baculoviral IAP repeat-containing 5): located in, ISS; ISO
- Cep112 (centrosomal protein 112): is active in, IEA; ISO

Genes annotated directly: located in, ISO (39):
- Hspa1a (heat shock protein family A (Hsp70) member 1A)
- Top2a (DNA topoisomerase II alpha)
- Ran (RAN, member RAS oncogene family)
- Saxo1 (stabilizer of axonemal microtubules 1)
- Cetn1 (centrin 1)
- Cep290 (centrosomal protein 290)
- Bbs4 (Bardet-Biedl syndrome 4)
- Hap1 (huntingtin-associated protein 1)
- Nedd1 (NEDD1 gamma-tubulin ring complex targeting factor)
- Kif2a (kinesin family member 2A)
- Odad3 (outer dynein arm docking complex subunit 3)
- Gle1 (GLE1 RNA export mediator)
- Ift81 (intraflagellar transport 81)
- Agbl4 (AGBL carboxypeptidase 4)
- Ssna1 (SS nuclear autoantigen 1)
- Ttbk2 (tau tubulin kinase 2)
- Ccdc78 (coiled-coil domain containing 78)
- Ccdc15 (coiled-coil domain containing 15)
- Smo (smoothened, frizzled class receptor)
- Ccdc120 (coiled-coil domain containing 120)
- Tubgcp3 (tubulin gamma complex component 3)
- Mks1 (MKS transition zone complex subunit 1)
- Cntrob (centrobin, centriole duplication and spindle assembly protein)
- Ccdc57 (coiled-coil domain containing 57)
- Pcnt (pericentrin)
- Cchcr1 (coiled-coil alpha-helical rod protein 1)
- Sdccag8 (SHH signaling and ciliogenesis regulator SDCCAG8)
- Ccdc88a (coiled-coil and HOOK domain protein 88A)
- Capg (capping actin protein, gelsolin like)
- Bnip2 (BCL2 interacting protein 2)
- Htt (huntingtin)
- Ccdc92 (coiled-coil domain containing 92)
- Tedc2 (tubulin epsilon and delta complex 2)
- Ofd1 (Ofd1 centriole and centriolar satellite protein)
- Tssk2 (testis-specific serine kinase 2)
- Rabl2 (RAB, member of RAS oncogene family like 2)
- Ccsap (centriole, cilia and spindle-associated protein)
- Plk1 (polo-like kinase 1)
- Hspa1b (heat shock protein family A (Hsp70) member 1B)

Genes annotated directly: located in, ISS; IEA; ISO (18):
Rab34 Plk4 Cep44 Dctn1 Mapk15 Micall1 Ccdc146 Dnm2 Fam161a Cep41 Ahi1 Ccnf Cfap20 Magi2 Poc5 Dzip1l Atxn10 Sirt2

Genes annotated directly: located in, IEA; ISO (48):
- Sass6 (SAS-6 centriolar assembly protein)
- Ppp1r35 (protein phosphatase 1, regulatory subunit 35)
- Kif3a (kinesin family member 3a)
- Tekt2 (tektin 2)
- Sfi1 (SFI1 centrin binding protein)
- Ift140 (intraflagellar transport 140)
- Cep120 (centrosomal protein 120)
- Cep76 (centrosomal protein 76)
- Kif24 (kinesin family member 24)
- Ccp110 (centriolar coiled-coil protein 110)
- Ift20 (intraflagellar transport 20)
- Rab11a (RAB11a, member RAS oncogene family)
- Cep85 (centrosomal protein 85)
- C2cd3 (C2 domain containing 3 centriole elongation regulator)
- Rp2 (RP2 activator of ARL3 GTPase)
- Nin (ninein)
- Lrrc45 (leucine rich repeat containing 45)
- Odf2 (outer dense fiber of sperm tails 2)
- Cep170 (centrosomal protein 170)
- Cpap (centrosome assembly and centriole elongation protein)
- Nphp4 (nephrocystin 4)
- Intu (inturned planar cell polarity protein)
- Tsga10 (testis specific 10)
- Topors (TOP1 binding arginine/serine rich protein, E3 ubiquitin ligase)
- Cep131 (centrosomal protein 131)
- Ift43 (intraflagellar transport 43)
- Tubg1 (tubulin, gamma 1)
- Cetn3 (centrin 3)
- Cfap221 (cilia and flagella associated protein 221)
- Akna (AT-hook transcription factor)
- Bccip (BRCA2 and CDKN1A interacting protein)
- Stil (STIL, centriolar assembly protein)
- Poc1a (POC1 centriolar protein A)
- Rttn (rotatin)
- Dync2i2 (dynein 2 intermediate chain 2)
- Cibar1 (CBY1 interacting BAR domain containing 1)
- Ift88 (intraflagellar transport 88)
- Tedc1 (tubulin epsilon and delta complex 1)
- Cep104 (centrosomal protein 104)
- Pcm1 (pericentriolar material 1)
- Cep43 (centrosomal protein 43)
- Crocc (ciliary rootlet coiled-coil, rootletin)
- Enkd1 (enkurin domain containing 1)
- Cntln (centlein)
- Dzip1 (DAZ interacting zinc finger protein 1)
- Pla2g3 (phospholipase A2, group III)
- Cby1 (chibby 1, beta catenin antagonist)
- Dnah9 (dynein, axonemal, heavy chain 9)

Genes annotated directly: located in, IEA (17):
Ftcd Lrrcc1 Cep55 Nubp1 Nubp2 Rilpl1 Parp3 Odf2l Neurl4 Rock1 Cep20 Rab8a Tubd1 Herc2 Cibar2 Hyls1 Aurka

Genes annotated directly: is active in, IBA | located in, ISS; IEA; ISO (11):
- Plk2 (polo-like kinase 2)
- Sclt1 (sodium channel and clathrin linker 1)
- Cep19 (centrosomal protein 19)
- Spice1 (spindle and centriole associated protein 1)
- Cep295 (centrosomal protein 295)
- Poc1b (POC1 centriolar protein B)
- Saxo6 (stabilizer of axonemal microtubules 6)
- Cep162 (centrosomal protein 162)
- Cep63 (centrosomal protein 63)
- Cep83 (centrosomal protein 83)
- Armc9 (armadillo repeat containing 9)

Genes annotated directly: is active in, IBA (4):
- Agbl3 (AGBL carboxypeptidase 3)
- Fbxw8 (F-box and WD repeat domain containing 8)
- Kiaa0586 (KIAA0586 homolog)
- Saxo2 (stabilizer of axonemal microtubules 2)

Genes annotated directly: is active in, IBA | located in, IEA; ISO (12):
- Agbl2 (AGBL carboxypeptidase 2)
- Cep128 (centrosomal protein 128)
- Cep135 (centrosomal protein 135)
- Cep164 (centrosomal protein 164)
- Cep192 (centrosomal protein 192)
- Cep89 (centrosomal protein 89)
- Cep97 (centrosomal protein 97)
- Cplane2 (ciliogenesis and planar polarity effector complex subunit 2)
- Fbf1 (Fas binding factor 1)
- Mphosph9 (M-phase phosphoprotein 9)
- Stard9 (StAR-related lipid transfer domain containing 9)
- Tsks (testis-specific serine kinase substrate)

Identifier: GO:0005814
Parent terms: is a intracellular membraneless organelle; part of microtubule organizing center
